Term: blood
Species: Sus scrofa
Database: TISSUES (Jensen lab), knowledge channel; confidence from 1 to 5
Description: 1: The fluid that circulates in the heart, arteries, capillaries, and veins of a vertebrate animal carrying nourishment and oxygen to and bringing away waste products from all parts of the body. 2: A comparable fluid of an invertebrate.
Identifier: BTO:0000089
Parent terms: part of hematopoietic system
Child terms with annotated genes: blood plasma (1); peripheral blood (7); hematopoietic cell (16)
Aspect: BrendaTissueOBO

Genes annotated directly: confidence 4, UniProtKB-RC (14):
- ACTA1 (actin alpha 1, skeletal muscle)
- ACTC1 (actin alpha cardiac muscle 1)
- ADRB2 (adrenoceptor beta 2)
- B2M (beta-2-microglobulin)
- CAPN3 (calpain 3)
- CYB5A (cytochrome b5 type A)
- FABP3 (fatty acid binding protein 3)
- FSHB (follicle stimulating hormone subunit beta)
- IL13 (interleukin 13)
- IL15 (interleukin 15)
- IL2 (interleukin 2)
- MYOG (myogenin)
- NFKBIA (NFKB inhibitor alpha)
- OSTF1 (osteoclast stimulating factor 1)

Further genes annotated to more specific terms (22):
- ALOX15 (arachidonate 15-lipoxygenase)
- ATP8 (ATP synthase F0 subunit 8)
- AZU1 (azurocidin 1)
- CD59 (CD59 molecule)
- CDSN (corneodesmosin)
- CTSH (cathepsin H)
- DGKA (diacylglycerol kinase alpha)
- HSPA6 (heat shock protein family A (Hsp70) member 6)
- IL12A (interleukin 12A)
- IL12RB2 (interleukin 12 receptor subunit beta 2)
- IL7 (interleukin 7)
- LOC100624329 (zinc finger X-chromosomal protein)
- NPG1 (protegrin 1)
- PIK3CG (phosphatidylinositol-4,5-bisphosphate 3-kinase catalytic subunit gamma)
- PIK3R5 (phosphoinositide-3-kinase regulatory subunit 5)
- PPBP (pro-platelet basic protein)
- PSEN2 (presenilin 2)
- RIGI (RNA sensor RIG-I)
- S100A12 (S100 calcium binding protein A12)
- SERPINB1 (serpin family B member 1)
- TCF19 (transcription factor 19)
- TXN (thioredoxin)
